Organism: Rattus norvegicus
Source: Alliance of Genome Resources disease annotations
Evidence codes: IEA electronic annotation

Associated genes (7):
- Coq9 (coenzyme Q9): implicated via orthology, IEA based on COQ9 (Sce), Coq9 (Mmu)
- Coq2 (coenzyme Q2, polyprenyltransferase): implicated via orthology, IEA based on COQ2 (Sce)
- Coq5 (coenzyme Q5, methyltransferase): implicated via orthology, IEA based on COQ5 (Sce)
- Coq4 (coenzyme Q4): implicated via orthology, IEA based on COQ4 (Sce)
- Coq8b (coenzyme Q8B): implicated via orthology, IEA based on COQ8 (Sce), Coq8 (Dme)
- Pdss2 (decaprenyl diphosphate synthase subunit 2): implicated via orthology, IEA based on Pdss2 (Mmu)
- Coq8a (coenzyme Q8A): implicated via orthology, IEA based on COQ8 (Sce), Coq8 (Dme)

Further genes annotated to more specific terms (3):
Coq6, Pdss1, Coq7

Disease: coenzyme Q10 deficiency disease
A mitochondrial metabolism disease that is characterized by a deficiency of CoQ10 resulting from reduced biosynthesis.
Identifier: DOID:0050730
Synonyms: coenzyme Q deficiency; CoQ Deficiency; primary coenzyme Q10 deficiency; primary CoQ10 deficiency; ubiquinone deficiency
Parent terms: is a mitochondrial metabolism disease; is a Ataxia; is a Muscle Weakness
Child terms with annotated genes: primary coenzyme Q10 deficiency 1 (1); primary coenzyme Q10 deficiency 2 (1); primary coenzyme Q10 deficiency 3 (1); primary coenzyme Q10 deficiency 4 (2); primary coenzyme Q10 deficiency 5 (1); primary coenzyme Q10 deficiency 6 (1); primary coenzyme Q10 deficiency 7 (1); primary coenzyme Q10 deficiency 8 (1); primary coenzyme Q10 deficiency 9 (1)
